Arterial aneurysm
Homo sapiens, DisGeNET, all sources

UMLS: C0340613
Class: Anatomical Abnormality

Score below 0.1, mostly text-mined (10):
SMAD2 SMAD3 COL3A1 ELN IL6 SERPINA1 PLG STAT3 CYCS DYM
